MEOX2 (mesenchyme homeobox 2)
Homo sapiens, ChEA3 tissue library, colon

Content: genes co-expressed with the factor in samples of this tissue

Co-expressed genes (300):
PTX3, F2R, PRRX1, SCUBE3, ADGRL4, SNAI2, ENG, NRP1, CCDC85A, PCDHGA12, CLEC14A, PALM2AKAP2, CNRIP1, FAP, SERPINB2, CLIC4, BCAT1, PLS3, LAMC1, PLPPR4, SASH1, ADGRF5, DOK5, PRPH2, PAPPA,
RP11-81B10.2, MAP1B, CMKLR2, INSYN2B, LTBP2, KIAA1549L, TEK, KCNK2, OXTR, ADGRL2, SUSD5, GPR4, ARHGAP24, BCL6B, RPS23P3, DLC1, NID2, STK32B, ADAM12, GABRA5, C8orf48, RASIP1, ESAM, TIMP2, LAMA4,
LTBP1, CCN2, CAV1, ARMCX2, RBMS1, VEGFC, ITGBL1, FBXL7, TWIST2, THBS2, ARHGEF15, HIF1A, PEA15, EBF2, IGFBP4, CYP1B1, MPDZ, RPS17P15, FRMD6, MMRN2, BMPR2, DIPK2B, NUAK1, GARIN3P1, LRRC32,
PCDHGB7, FRMD4A, ITGA5, UACA, VIM, ECSCR, CTHRC1, CD93, HSPB2, DPPA3P1, STEAP1B, SPHK1, POSTN, PABPC4L, RAI14, GASK1B, FN1, EHD2, UBE2CP3, RPL7P30, TCF4, CYTL1, GMNC, TPM4, KLF7,
PXDN, ELK3, SPART, ACTC1, SRPX, MN1, ARHGAP31, CLDN11, KDR, HEG1, TUBB6, CRIM1, PRKD1, SWAP70, SPOCK1, MFAP5, MCAM, CALCRL, RGS4, INHBA, CDH11, FBN1, ANXA5, ERG, MAP4K4,
ADAMTS6, GREM1, PLXND1, PECAM1, AC255361.1, RP11-161N3.3, BGN, ACAN, FGD5, DAB2, SHROOM4, AC073621.2, FERMT2, ALDH1L2, MAP4, FGF2, PRSS23, ASAP1, RPS20P20, OPCML, TDRD10, GNG11, FZD4, CDH5, ABLIM3,
ADAMTS2, RTL8B, MSN, CCN1, MYH10, CD59, PEAR1, PALMD, PCDHGA11, EOGT, SULF1, SEC14L1, SOX18, CARD6, ADCY4, USP9YP25, EGFL7, HAS2, AKT3, HECW2, CEP170, RIPOR1, CALHM5, NAV1, PCDHGB4,
S1PR1, DNAJB4, RAP1BP1, MEDAG, LOX, PCDH12, CDH2, PDE1C, CKAP4, ZNF521, FMNL3, DEGS1, ICAM2, RHOJ, TRAM2, CLIP3, EBF3, HYAL2, LRRC70, LRRC8C, UCHL1, KRTAP6-2, CLMP, PLPP7, ADAMTS12,
ITGB1, SOX17, H1-1, SPARC, PXDC1, EID1, DDR2, SGCE, FSTL1, TGFBR2, GJA1, MXRA7, RP11-686D22.3, PREX2, TRPC6, CNTNAP1, TFPI2, GPX7, LDOC1, RSU1, RIMKLB, ZNF532, BACE1, ADAMTSL1, RASSF8,
TMEM109, FAM124B, LHFPL6, CCDC80, SRPX2, FKBP1A, CALU, MYCT1, ALPK2, NTM, PCDHGA2, RAB13, COPZ2, GNB4, GPX8, WWTR1, ECE1, IL6ST, COL4A1, RPL12P20, RP11-1012A1.7, KATNAL1, PTPRM, ZEB1, ATP10D,
RECK, TNS2, SHC1, RPS6KA2, EHD3, MYO5A, CDR1, ROBO4, SLFN11, NID1, MMP14, SPESP1, TRPC4, RGS7, QKI, RUSC2, ELL2, AC090960.1, EDNRA, PPM1F, CDK17, HTRA1, STX2, NME5, CAVIN1,
EPAS1, SGCB, A4GALT, FAM180A, EPHA5, ABI3BP, FHIP2A, CCDC92, NHSL2, TPM1, MAP1A, TIE1, FNDC4, TMOD2, ADGRA2, RAB31, TSPYL5, CDK2AP1, ATF7, BNC1, THSD1, SH3RF3, TEAD2, CDH13, TM4SF18
